positive regulation of chylomicron remodeling
Mus musculus, Gene Ontology annotations

Any process that increases the rate, frequency, or extent of chylomicron remodeling. Chylomicron remodeling is the acquisition, loss or modification of a protein or lipid within a chylomicron, including the hydrolysis of triglyceride by lipoprotein lipase and the subsequent loss of free fatty acid.

Identifier: GO:0090319
Synonyms: positive regulation of chylomicron remodelling
Parent terms: is a positive regulation of cellular component organization; is a positive regulation of multicellular organismal process; is a regulation of chylomicron remodeling
Regulates: positively regulates chylomicron remodeling
Aspect: biological process
Evidence codes: IDA direct assay; IMP mutant phenotype

Genes annotated directly (1):
- Gpihbp1 (GPI-anchored HDL-binding protein 1): involved in, IMP PMID:17403372; IDA PMID:19542565
